Phenotype: abnormal ectoderm development
Species: Mus musculus
Database: Mouse Genome Informatics, Mammalian Phenotype annotations of single-gene genotypes
Description: any abnormality in the formation of the outer of the three primary germ layers of the embryo (the others being mesoderm and endoderm) that originates in the epiblast and is formed during gastrulation; ectoderm is in contact with the amnionic cavity and gives rise to two distinct lineages, i.e. the surface ectoderm and the neural ectoderm; it is the source of Rathke's pouch and forms the central and peripheral nervous systems, the sensory epithelia of the eye, ear, and nose, the epidermis and its appendages (nails and hair), the mammary, pituitary and subcutaneous glands, the tooth enamel, and the mucous membranes of the mouth and anus
Identifier: MP:0001675
Parent terms: is a abnormal germ layer development
Child terms with annotated genes: increased ectoderm apoptosis (7)

Genes whose perturbation gives this phenotype (49):
- Fgf8 (fibroblast growth factor 8): Fgf8<tm1.2Mrt>/Fgf8<tm1.2Mrt> PMID:10421635; Fgf8<tm1.4Mrt>/Fgf8<tm1.4Mrt> PMID:10421635; Fgf8<tm1.2Mrt>/Fgf8<tm1.4Mrt> PMID:10421635
- Wnt3 (WNT family member 3): Wnt3<tm1Brd>/Wnt3<tm1Brd> PMID:10431240
- Daxx (Fas death domain-associated protein): Daxx<tm1Led>/Daxx<tm1Led> PMID:10444590
- Cul1 (cullin 1): Cul1<tm1Rsjo>/Cul1<tm1Rsjo> PMID:10508527; Cul1<tmTye>/Cul1<tmTye> PMID:10531039
- Elf5 (E74-like factor 5): Elf5<tm1Plp>/Elf5<tm1Plp> PMID:15829518
- Tlx2 (T cell leukemia, homeobox 2): Tlx2<tm1Ut>/Tlx2<tm1Ut> PMID:9550720
- Mesp2 (mesoderm posterior 2): Mesp1/Mesp2<tm1Ysa>/Mesp1/Mesp2<tm1Ysa> PMID:10887078
- Vps26a (VPS26 retromer complex component A): Vps26a<Tg(HB58)Cos>/Vps26a<Tg(HB58)Cos> PMID:1879343
- Wls (wntless WNT ligand secretion mediator): Wls<Gt(RRJ545)Byg>/Wls<Gt(RRJ545)Byg> PMID:19841259
- Hnf1b (HNF1 homeobox B): Hnf1b<tm1Sce>/Hnf1b<tm1Sce> PMID:10518496
- Tln1 (talin 1): Tln1<tm1Crit>/Tln1<tm1Crit> PMID:11084655; Tln1<tm3Crit>/Tln1<tm3Crit> PMID:11084655
- Palb2 (partner and localizer of BRCA2): Palb2<Gt(CG0691)Wtsi>/Palb2<Gt(CG0691)Wtsi> PMID:20484223
- Axin1 (axin 1): Axin1<Fu-kb>/Axin1<Fu-kb>
- Hnrnpu (heterogeneous nuclear ribonucleoprotein U): Hnrnpu<Gt(U3Neo)1Rul>/Hnrnpu<Gt(U3Neo)1Rul> PMID:16022389
- Sox2 (SRY (sex determining region Y)-box 2): Sox2<tm1Rlb>/Sox2<tm1Rlb> PMID:12514105
- Tal1 (T cell acute lymphocytic leukemia 1): Tal1<Hpt>/Tal1<Hpt> PMID:1836514
- Afdn (afadin, adherens junction formation factor): Afdn<tm1Mrcr>/Afdn<tm1Mrcr> PMID:10469590; Afdn<tm1Ytk>/Afdn<tm1Ytk> PMID:10477764
- Lefty2 (left-right determination factor 2): Lefty2<tm1Hmd>/Lefty2<tm1Hmd> PMID:10518210
- Fars2 (phenylalanine-tRNA synthetase 2, mitochondrial): Fars2<em1Chenk>/Fars2<em1Chenk> PMID:35794642; Fars2<em2Chenk>/Fars2<em2Chenk> PMID:35794642
- Zbtb17 (zinc finger and BTB domain containing 17): Zbtb17<tm1Elr>/Zbtb17<tm1Elr> PMID:14560010
- Dhx9 (DExH-box helicase 9): Dhx9<tm1Ehl>/Dhx9<tm1Ehl> PMID:9811865
- Hnf4a (hepatic nuclear factor 4, alpha): Hnf4a<tm1Dnl>/Hnf4a<tm1Dnl> PMID:7958910
- Dact1 (dishevelled-binding antagonist of beta-catenin 1): Dact1<tm1.1Bnrc>/Dact1<tm1.1Bnrc> PMID:19701191
- Max (Max protein): Max<tm1Rdp>/Max<tm1Rdp> PMID:10640271
- Otx2 (orthodenticle homeobox 2): Otx2<tm1Sla>/Otx2<tm1Sla> PMID:8565836
- Wc (waved coat): Wc/Wc
- Atad3a (ATPase family, AAA domain containing 3A): Atad3a<Gt(E118D03)Wrst>/Atad3a<Gt(E118D03)Wrst> PMID:23372768
- Pofut2 (protein O-fucosyltransferase 2): Pofut2<Gt(RST434)Byg>/Pofut2<Gt(RST434)Byg> PMID:20637190
- Acvr1 (activin A receptor, type 1): Acvr1<tm1Enl>/Acvr1<tm1Enl> PMID:10226013
- Ubiad1 (UbiA prenyltransferase domain containing 1): Ubiad1<tm1.1Thka>/Ubiad1<tm1.1Thka> PMID:25127365
- Vcl (vinculin): Vcl<tm1Eda>/Vcl<tm1Eda> PMID:9486805
- Nodal (nodal growth differentiation factor): Nodal<TgR(MPSVNeo)413.dRob>/Nodal<TgR(MPSVNeo)413.dRob> PMID:7924997
- Ppp1r8 (protein phosphatase 1, regulatory subunit 8): Ppp1r8<tm1Ave>/Ppp1r8<tm1Ave> PMID:15199142
- Epb41l5 (erythrocyte membrane protein band 4.1 like 5): Epb41l5<tm1Sia>/Epb41l5<tm1Sia> PMID:18794329
- Ptk2 (PTK2 protein tyrosine kinase 2): Ptk2<tm1Imeg>/Ptk2<tm1Imeg> PMID:7566154
- Mesp1 (mesoderm posterior 1): Mesp1/Mesp2<tm1Ysa>/Mesp1/Mesp2<tm1Ysa> PMID:10887078
- Dsp (desmoplakin): Dsp<tm2Efu>/Dsp<tm2Efu> PMID:9864371
- Amn (amnionless): Amn<amn>/Amn<amn> PMID:8660894; Amn<amn>/Amn<amn> PMID:9851841
- Spint2 (serine protease inhibitor, Kunitz type 2): Spint2<Gt(KST272)Byg>/Spint2<Gt(KST272)Byg> PMID:11431694
- Smad4 (SMAD family member 4): Smad4<tm1Mak>/Smad4<tm1Mak> PMID:9420335
- Trp63 (transformation related protein 63): Trp63<tm1Aam>/Trp63<tm1Aam> PMID:18326838
- Htt (huntingtin): Htt<tm1Mem>/Htt<tm1Mem> PMID:7618107
- Ugcg (UDP-glucose ceramide glucosyltransferase): Ugcg<tm1Rlp>/Ugcg<tm2Rlp> PMID:10430909
- Bptf (bromodomain PHD finger transcription factor): Bptf<tm1.2Cwu>/Bptf<tm1.2Cwu> PMID:18974875
- Ctnnb1 (catenin beta 1): Ctnnb1<tm1Wbm>/Ctnnb1<tm1Wbm> PMID:10662781; Ctnnb1<tm2Wbm>/Ctnnb1<tm2Wbm> PMID:10662781; Ctnnb1<tm3Wbm>/Ctnnb1<tm3Wbm> PMID:10662781
- Nr5a2 (nuclear receptor subfamily 5, group A, member 2): Nr5a2<tm1Bel>/Nr5a2<tm1Bel> PMID:15014077; Nr5a2<tm1Lex>/Nr5a2<tm1Lex> PMID:15831456
- Serpinb5 (serine (or cysteine) peptidase inhibitor, clade B, member 5): Serpinb5<tm1Zha>/Serpinb5<tm1Zha> PMID:14985257
- Poglut1 (protein O-glucosyltransferase 1): Poglut1<Gt(IST10323G11)Tigm>/Poglut1<Gt(IST10323G11)Tigm> PMID:21490058
- Fntb (farnesyltransferase, CAAX box, beta): Fntb<tm1.1Bbd>/Fntb<tm1.1Bbd> PMID:15837621

Further genes annotated to more specific terms (3):
- Chd8 (chromodomain helicase DNA binding protein 8)
- Vps41 (VPS41 HOPS complex subunit)
- Zic2 (zinc finger protein of the cerebellum 2)
